# ascorbate homeostasis

Organism: Sus scrofa
Source: Gene Ontology annotations
Aspect: biological process
Evidence codes: IBA biological aspect of ancestor; IEA electronic annotation; ISS sequence or structural similarity

Any process involved in the maintenance of an internal steady state of ascorbate at the level of a cell.

Genes annotated directly (3):
- CYB561D2 (cytochrome b561 family member D2): involved in, IBA; IEA
- CYB561A3 (cytochrome b561 family member A3): involved in, IBA
- CYB561 (cytochrome b561): involved in, IBA; IEA; ISS

Identifier: GO:0140576
Parent terms: is a carbohydrate homeostasis
